rno04120 Ubiquitin mediated proteolysis
Rattus norvegicus, miEAA, miRWalk Pathways mature

microRNAs (1):
- rno-miR-199a-5p
